nerve development
Homo sapiens, miEAA, miRPathDB GO Biological process mature

microRNAs (4):
- hsa-miR-9-3p
- hsa-miR-6836-5p
- hsa-miR-6132
- hsa-miR-148a-3p
